generation of ovulation cycle rhythm
Mus musculus, Gene Ontology annotations

The process which controls the timing of the type of sexual cycle seen in female mammals.

Identifier: GO:0060112
Synonyms: generation of estrus cycle rhythm; generation of oestrus cycle rhythm
Parent terms: is a ovulation cycle process
Aspect: biological process
Evidence codes: IEA electronic annotation; IMP mutant phenotype; ISO sequence orthology

Genes annotated directly (3):
- Chrna7 (cholinergic receptor, nicotinic, alpha polypeptide 7): acts upstream of or within, IMP PMID:15364017
- Kiss1 (KiSS-1 metastasis-suppressor): involved in, ISO
- Npy5r (neuropeptide Y receptor Y5): involved in, ISO; IEA
